RIPK2 (receptor interacting serine/threonine kinase 2)
Homo sapiens, KEA3, PhosphoSitePlus 2021 library

Content: substrates from PhosphoSitePlus

Substrates (1):
RIPK2
